Drugs and their targets in the Therapeutic Target Database (DSigDB)
Organism: Homo sapiens

CHEMBL255554: inhibitor of DPP4
Alogliptin: inhibitor of DPP4; drug s of DPP4
cyclohexylglycine-(2S)-cyanopyrrolidine: inhibitor of DPP4
SureCN3260399: inhibitor of DPP4
2-Chloro-6-phenoxybenzylamine: inhibitor of DPP4
CHEMBL184651: inhibitor of DPP4
L-Val-L-boroPro: inhibitor of DPP4
P32/98: inhibitor of DPP4
Kombiglyze: drug s of DPP4
CHEMBL234414: inhibitor of DPP4
UNII-DOS9ZOT21L: inhibitor of DPP4; drug s of DPP4
Sitagliptin: inhibitor of DPP4; drug s of DPP4
CHEMBL16709: inhibitor of DPP4
ABT-341: inhibitor of DPP4
CHEMBL194258: inhibitor of DPP4
2-Phenylbenzylamine: inhibitor of DPP4
Teneligliptin: drug s of DPP4
diprotin A: inhibitor of DPP4
TRELAGLIPTIN SUCCINATE: inhibitor of DPP4; drug s of DPP4
(1R,2R)-(+)-1,2-Diphenylethylenediamine: inhibitor of DPP4
CHEMBL1672127: inhibitor of DPP4; drug s of DPP4
(S)-(+)-2-(Aminomethyl)pyrrolidine: inhibitor of DPP4
CHEMBL224435: inhibitor of DPP4
L-Ala-L-boroPro: inhibitor of DPP4
2-(2-Chlorophenyl)-2-morpholin-4-ylethylamine: inhibitor of DPP4
Vildagliptin: inhibitor of DPP4; drug s of DPP4
CHEMBL206496: inhibitor of DPP4
CHEMBL1929396: drug s of DPP4
IDH: inhibitor of DPYD
6-Carboxymethyluracil: inhibitor of DPYD
Uracil-2-13C: inhibitor of DPYD
5-Iodouracil: inhibitor of DPYD
CHEMBL83080: inhibitor of DRD1
(R)-(-)-N-ethyl-2-methoxy-11-hydroxynoraporphine: inhibitor of DRD1
CHEMBL515342: inhibitor of DRD1
CHEMBL405345: inhibitor of DRD1
CHEMBL416288: inhibitor of DRD1
Glaucine: inhibitor of DRD1
Ecopipam: inhibitor of DRD1
CHEMBL60861: inhibitor of DRD1
